Organism: Homo sapiens
Source: Harmonizome dataset DISEASES Text-mining Gene-Disease Association Evidence Scores 2025
Set type: disease
Association: gene-disease associations from automated text-mining of biomedical literature
Measurement: association by text-mining

Genes (87):
- PRTN3 (proteinase 3)
- MPO (myeloperoxidase)
- CRP (C-reactive protein)
- IL5 (interleukin 5)
- ADA2 (adenosine deaminase 2)
- TNF (tumor necrosis factor)
- MAG (myelin associated glycoprotein)
- FIP1L1 (factor interacting with PAPOLA and CPSF1)
- TRIM21 (tripartite motif containing 21)
- SSB (small RNA binding exonuclease protection factor La)
- CKB (creatine kinase B)
- CKM (creatine kinase, M-type)
- CKMT2 (creatine kinase, mitochondrial 2)
- CKMT1B (creatine kinase, mitochondrial 1B)
- PMP22 (peripheral myelin protein 22)
- CD4 (CD4 molecule)
- ALB (albumin)
- HLA-DRB1 (major histocompatibility complex, class II, DR beta 1)
- IL6 (interleukin 6)
- PIK3C2A (phosphatidylinositol-4-phosphate 3-kinase catalytic subunit type 2 alpha)
- ACE (angiotensin I converting enzyme)
- IFNA1 (interferon alpha 1)
- RNASE3 (ribonuclease A family member 3)
- CCL26 (C-C motif chemokine ligand 26)
- IL1B (interleukin 1 beta)
- APOH (apolipoprotein H)
- MYOM2 (myomesin 2)
- IFNA17 (interferon alpha 17)
- CD8A (CD8 subunit alpha)
- DPYSL5 (dihydropyrimidinase like 5)
- F2 (coagulation factor II, thrombin)
- F3 (coagulation factor III, tissue factor)
- IFNA16 (interferon alpha 16)
- IFNA14 (interferon alpha 14)
- IFNA21 (interferon alpha 21)
- IFNA7 (interferon alpha 7)
- IFNA10 (interferon alpha 10)
- IFNA6 (interferon alpha 6)
- IFNA8 (interferon alpha 8)
- TNFSF13B (TNF superfamily member 13b)
- IFNA5 (interferon alpha 5)
- IFNA13 (interferon alpha 13)
- IFNA4 (interferon alpha 4)
- TTR (transthyretin)
- GPT (glutamic--pyruvic transaminase)
- IFNG (interferon gamma)
- SNRNP70 (small nuclear ribonucleoprotein U1 subunit 70)
- TGM6 (transglutaminase 6)
- IFNA2 (interferon alpha 2)
- IL4 (interleukin 4)
- IL10 (interleukin 10)
- NGF (nerve growth factor)
- LGI1 (leucine rich glioma inactivated 1)
- NFASC (neurofascin)
- RNASE2 (ribonuclease A family member 2)
- CNTNAP2 (contactin associated protein 2)
- IL17A (interleukin 17A)
- CTLA4 (cytotoxic T-lymphocyte associated protein 4)
- TAC1 (tachykinin precursor 1)
- IL5RA (interleukin 5 receptor subunit alpha)
- TRPV1 (transient receptor potential cation channel subfamily V member 1)
- PNMA2 (PNMA family member 2)
- AMPH (amphiphysin)
- IL13 (interleukin 13)
- IL1A (interleukin 1 alpha)
- MUSK (muscle associated receptor tyrosine kinase)
- PDGFRA (platelet derived growth factor receptor alpha)
- AOC2 (amine oxidase copper containing 2)
- SH3TC2 (SH3 domain and tetratricopeptide repeats 2)
- CNTNAP1 (contactin associated protein 1)
- ACE2 (angiotensin converting enzyme 2)
- C3 (complement C3)
- RO60 (Ro60, Y RNA binding protein)
- RNMT (RNA guanine-7 methyltransferase)
- MOG (myelin oligodendrocyte glycoprotein)
- IL2 (interleukin 2)
- BIN1 (bridging integrator 1)
- GPA33 (glycoprotein A33)
- FOXP3 (forkhead box P3)
- INS (insulin)
- CD68 (CD68 molecule)
- CNTN1 (contactin 1)
- SEPTIN9 (septin 9)
- CXCL13 (C-X-C motif chemokine ligand 13)
- B2M (beta-2-microglobulin)
- CTTNBP2 (cortactin binding protein 2)
- UCHL1 (ubiquitin C-terminal hydrolase L1)

Gene set: Mononeuritis
